Organism: Homo sapiens
Source: miEAA, miRWalk GO mature

microRNAs (29):
hsa-miR-92a-3p, hsa-miR-132-3p, hsa-miR-7-5p, hsa-miR-200b-3p, hsa-miR-429, hsa-miR-192-5p, hsa-miR-16-5p, hsa-miR-197-3p, hsa-miR-215-5p, hsa-miR-200c-3p, hsa-miR-20a-5p, hsa-miR-98-5p, hsa-miR-93-5p, hsa-miR-200a-3p, hsa-miR-106a-5p, hsa-miR-17-5p, hsa-miR-222-3p, hsa-miR-130b-3p, hsa-miR-125b-5p, hsa-miR-149-5p, hsa-miR-941, hsa-miR-340-3p, hsa-let-7e-5p, hsa-miR-124-3p, hsa-miR-505-5p,
hsa-miR-30d-5p, hsa-miR-335-5p, hsa-miR-141-3p, hsa-miR-221-3p

microRNA set: GO0030111 regulation of wnt receptor signaling pathway
